Organism: Homo sapiens
Source: ChEA3 tissue library, retina
Content: genes co-expressed with the factor in samples of this tissue

Co-expressed genes (300):
MTATP6P1, ZNF385A, RAB3A, CX3CL1, STXBP1, SYN1, RTBDN, PRRT1, RASGRF1, SNCB, GNG13, TRAC, PCSK1N, VAMP2, GNAO1, CALY, CDK5R2, RDH8, WNK2, DRD4, CDR1, ATP6V0A1, ZNF467, RAB4B, NAT16,
GRINA, MT3, ACHE, SLC17A7, RCAN2, CHRNA2, SAXO5, RTP5, GNAZ, CHCHD10, PCP4, HCN1, ABCG4, STX1B, FEV, MAP4K1, CPNE6, ESPN, IQSEC1, CABP1, C1QL2, SLC24A2, CDIP1, ASPDH, INAFM1,
LIN7B, SP2, TCEAL6, PCBP3, ADRB1, YPEL3, PVALB, CIPC, SLC25A4, FAM120B, C19orf81, FAIM2, OR13J1, PLEKHB1, KCNC1, TMEM138, SMIM45, STK35, ANKRD33, ANKRD34A, BCAN, SNAP91, BRD3OS, DUSP8, TSPAN7,
ZFR2, SLC45A1, ZER1, TPBGL, CLIP3, SLC6A1, ROGDI, VDAC1, LCMT2, USP2, MARCHF9, HIRIP3, ATP6V0C, GRIN1, KAT7, TLCD3B, ESRRB, MAPK8IP2, CYGB, CEND1, ARHGAP44, SLC32A1, NRTN, GABARAPL2, UBE2QL1,
DBP, NEFH, SMIM29, SYNGR3, SULT4A1, PACSIN1, SYN2, ARL3, RTN4RL1, SPACA9, TAFA3, AFF1, MEF2D, SH3GL2, WDTC1, TMEM108, WBP2, BICRAL, PER1, GAREM1, INPP5J, SPAG7, TRAJ49, MAP7D2, CAMK2N2,
SLC24A3, TOM1L2, IDI2, SLC38A3, BSCL2, EIF4E1B, OPN1LW, R3HDM2, RIPOR1, PTPRN, CLEC2L, HSPB6, TUSC2, COX7A1, LGI3, COBLL1, DRD2, DTNBP1, GPR158, SPINK4, NEBL, CFAP77, ATP6V0B, PEBP4, C2CD2,
CFC1, PDE6G, TMEM59L, RP11-169I9.2, B4GAT1, VSNL1, STAC2, SYT3, CPLX1, RAI2, CNTNAP5, HAPLN4, POU6F1, DSCAML1, BHLHE41, PCP4L1, GP1BB, HCN2, PNMA6A, CNRIP1, RAP1GAP, GSC2, DHRS11, OPN1SW, EPB41L1,
NCDN, SUSD6, AMACR, TMCC2, TOB2, UNC5A, BBOF1, SPTB, KAT5, AMIGO1, SYCE3, IFI6, C1QL1, RP11-291L22.9, RERE, SMDT1, SNRPN, PANX2, RIMKLA, MYL4, KCNJ10, LHPP, ASB8, HPCA, GLS2,
ENO2, PIP4P1, RP11-624J6.2, GABRR1, C1orf122, PHYHIP, ATP1B2, ABHD8, RSPH1, SMAP2, TSHZ1, IFI27L2, RNF157, MCF2, ATP5PF, DYNC1I1, CACNG2, ARID5A, SYNDIG1L, SLC8A3, DYM, TCEAL2, SGIP1, KCNIP2, FAM222A,
CAMTA1, SCN1B, SNPH, ANKRD24, PABPC1L2B, ARHGAP32, CNNM1, ATP11A, CLCNKA, SCAMP5, CAMK1D, TRAJ35, PRIMA1, CCDC136, ALPL, SCRT1, SPOCK2, ARR3, KLC2, LYNX1, DHPS, PNMA8B, MAP1LC3A, GABRG2, DYNLRB1,
MAP1A, RP11-554D14.4, OCEL1, VOPP1, ATP13A2, MT-ATP8, PDE4A, GOLGA2P1, TCEA2, NOL4L, PTPRN2, BORCS6, EPDR1, DMTN, GUCA1C, GRIN2A, RP1-161N10.1, PDZD2, MAPDA, ABHD6, ATP5IF1, PPP2R2C, LDOC1, BEX5, CSDC2,
SNAP25, GPR12, PINK1, USP11, RP5-1121H13.1, PCSK2, LRTM1, PPP2R5B, COX17, NRN1L, PPP1R7, DIRAS1, SDR39U1, SYNGR1, U2AF1L4, SUSD4, CABLES2, GRM1, DNM1, POLE4, DPP6, CCDC92, REEP6, PPP1R3F, FAM107A

Transcription factor: NR1D1 (nuclear receptor subfamily 1 group D member 1)
